Organism: Homo sapiens
Source: Harmonizome dataset DISEASES Text-mining Gene-Disease Association Evidence Scores
Set type: disease
Association: gene-disease associations from automated text-mining of biomedical literature
Measurement: association by text-mining

Genes (60):
CSF2, SFTPB, CSF2RB, CSF2RA, SFTPC, SLC7A7, SFTPD, PROS2P, MUC1, ABCA3, SFTPA2, ADGRF5, SFTPA1, ABCG1, PLA2G15, GATA2, CDIP1, SLC7A6, IL3, SPI1, MRC1, YIPF2, CYBRD1, PPARG, HPS4,
ETFDH, MS4A1, BACH2, FOXF1, SLC39A4, ABCA1, CTSH, PDZK1IP1, DEFB1, ADA, RGMA, NR1H3, NAPSA, SHOX, HPS1, CYP27A1, SLC40A1, CD79A, KRT19, NPC2, CCL2, RUNX1, CCL8, LDHC, CDH13,
SLC11A2, TXNIP, APP, PPARA, ARG1, IL10, CXCL8, PPARD, LATS1, AMBP

Set: pulmonary alveolar proteinosis
A lung disease that is characterized by abnormal accumulation of surfactant occurs within the alveoli, interfering with gas exchange. (Human Disease Ontology, DOID_12120)
